Set: Glucose metabolism
Species: Homo sapiens
Database: Harmonizome dataset Reactome Pathways 2014
Description: The chemical reactions and pathways involving glucose, the aldohexose gluco-hexose. D-glucose is dextrorotatory and is sometimes known as dextrose; it is an important source of energy for living organisms and is found free as well as combined in homo- and hetero-oligosaccharides and polysaccharides. (Gene Ontology, GO_0006006)
Link: http://www.reactome.org/PathwayBrowser/#/R-HSA-70326
Set type: pathway

Genes (69):
- ALDOC (aldolase, fructose-bisphosphate C)
- EPM2A (EPM2A glucan phosphatase, laforin)
- RPS27A (ribosomal protein S27a)
- PRKACA (protein kinase cAMP-activated catalytic subunit alpha)
- PYGM (glycogen phosphorylase, muscle associated)
- CALM1 (calmodulin 1)
- PGK1 (phosphoglycerate kinase 1)
- UBB (ubiquitin B)
- PPP2R5D (protein phosphatase 2 regulatory subunit B'delta)
- PFKFB3 (6-phosphofructo-2-kinase/fructose-2,6-biphosphatase 3)
- PRKACB (protein kinase cAMP-activated catalytic subunit beta)
- PPP1R3C (protein phosphatase 1 regulatory subunit 3C)
- SLC25A11 (solute carrier family 25 member 11)
- PPP2CB (protein phosphatase 2 catalytic subunit beta)
- UGP2 (UDP-glucose pyrophosphorylase 2)
- PCK2 (phosphoenolpyruvate carboxykinase 2, mitochondrial)
- GBE1 (1,4-alpha-glucan branching enzyme 1)
- GOT1 (glutamic-oxaloacetic transaminase 1)
- SLC25A13 (solute carrier family 25 member 13)
- PYGB (glycogen phosphorylase B)
- SLC25A12 (solute carrier family 25 member 12)
- PKM (pyruvate kinase M1/2)
- PFKFB4 (6-phosphofructo-2-kinase/fructose-2,6-biphosphatase 4)
- PC (pyruvate carboxylase)
- PFKM (phosphofructokinase, muscle)
- MDH1 (malate dehydrogenase 1)
- GAPDHS (glyceraldehyde-3-phosphate dehydrogenase, spermatogenic)
- AGL (amylo-alpha-1,6-glucosidase and 4-alpha-glucanotransferase)
- GYG1 (glycogenin 1)
- PHKA1 (phosphorylase kinase regulatory subunit alpha 1)
- PHKA2 (phosphorylase kinase regulatory subunit alpha 2)
- NHLRC1 (NHL repeat containing E3 ubiquitin protein ligase 1)
- PGAM2 (phosphoglycerate mutase 2)
- PFKFB2 (6-phosphofructo-2-kinase/fructose-2,6-biphosphatase 2)
- GPI (glucose-6-phosphate isomerase)
- UBA52 (ubiquitin A-52 residue ribosomal protein fusion product 1)
- ALDOB (aldolase, fructose-bisphosphate B)
- PGAM1 (phosphoglycerate mutase 1)
- PFKFB1 (6-phosphofructo-2-kinase/fructose-2,6-biphosphatase 1)
- GYS2 (glycogen synthase 2)
- GOT2 (glutamic-oxaloacetic transaminase 2)
- PPP2CA (protein phosphatase 2 catalytic subunit alpha)
- SLC25A1 (solute carrier family 25 member 1)
- PHKG2 (phosphorylase kinase catalytic subunit gamma 2)
- FBP2 (fructose-bisphosphatase 2)
- PPP2R1A (protein phosphatase 2 scaffold subunit Aalpha)
- PCK1 (phosphoenolpyruvate carboxykinase 1)
- PHKG1 (phosphorylase kinase catalytic subunit gamma 1)
- PKLR (pyruvate kinase L/R)
- PFKL (phosphofructokinase, liver type)
- GYG2 (glycogenin 2)
- TPI1 (triosephosphate isomerase 1)
- PGM2 (phosphoglucomutase 2)
- PHKB (phosphorylase kinase regulatory subunit beta)
- FBP1 (fructose-bisphosphatase 1)
- PYGL (glycogen phosphorylase L)
- ALDOA (aldolase, fructose-bisphosphate A)
- PFKP (phosphofructokinase, platelet)
- PPP2R1B (protein phosphatase 2 scaffold subunit Abeta)
- ENO1 (enolase 1)
- ENO3 (enolase 3)
- SLC25A10 (solute carrier family 25 member 10)
- UBC (ubiquitin C)
- PRKACG (protein kinase cAMP-activated catalytic subunit gamma)
- PGM1 (phosphoglucomutase 1)
- GAPDH (glyceraldehyde-3-phosphate dehydrogenase)
- ENO2 (enolase 2)
- MDH2 (malate dehydrogenase 2)
- GYS1 (glycogen synthase 1)
